Transcription factor: ZFP37 (ZFP37 zinc finger protein)
Species: Homo sapiens
Database: ChEA3 tissue library, osteoblast
Content: genes co-expressed with the factor in samples of this tissue

Co-expressed genes (300):
CGGBP1, TMED10, ZNF615, KLHL9, BBS12, LATS1, ZBTB11, SLC35A5, RNF139, RALGAPB, MYNN, CMTR2, COG3, TRAPPC11, TM9SF2, ZNF420, MMGT1, KIAA0232, NAPEPLD, ZNF134, ZNF354C, SPTLC1, ZNF879, ZNF140, SLC38A2,
HCFC2, ZNF510, ZMYND11, PIGK, GABPA, ZNF181, AFTPH, TMEM168, PRKD3, UBXN4, PPP4R3B, ZNF623, ZBTB14, AKAP11, RP11-835E18.4, ARB2A, MIA3, OR2C3, DCAF17, VPS36, FBXO30, ZNF329, IARS1, ATP11B, ZNF322,
ZNF491, ZKSCAN8, ZBTB6, ZNF112, UBTD2, FEM1B, CFAP97, MMAA, ZFYVE16, ANKRD13C, ZNF214, EFR3A, ZNF10, PPM1A, ZNF449, RAB30, ZNF285, ZBTB33, SOS1, CAMSAP2, ZNF12, RNF103, FAN1, PAPSS1, PAFAH1B1,
FBXO11, XPOT, ZNF613, HGSNAT, TMX3, SPAST, CASD1, NEO1, DPY19L4, GALNT1, BMPR2, BRD10, ODR4, THUMPD3, BAG5, ZNF597, FAM8A1, TBC1D19, DNAJB14, ZNF34, ZMYM5, TRMT13, MARCHF7, MAN1A2, MFAP3,
ZXDB, SMARCAD1, PSEN1, TRIM4, SNRK, RP11-295P9.13, MYLK4, MAP9, PTPRG, ZNF624, SEL1L, MORC3, ANKRD50, ZFYVE9, KMT5B, KRAS, ZNF441, PLEKHM3, HEATR5A, PDIK1L, ZNF17, MTDH, TRAM1, NAALADL2, ZNF41,
PDZD8, ARHGAP35, SPOPL, HYCC1, TOR1AIP1, ASB8, ZNF25, TRIM13, CCNT2, CTTNBP2NL, PRKAR1A, PHKB, ATF7IP, SCAF11, ZNF18, ZNF45, MKLN1, WASL, TSTD2, DPP8, FKTN, KIAA1217, NIPBL, SGMS2, IFT70B,
CAPN7, ZNF565, ZNF507, NCKAP1, SENP6, ARHGAP5, RP11-848P1.9, ADSS2, LANCL1, TNKS2, ASB7, RNF19A, ZNF260, YTHDF3, ZNF287, ZBTB26, ZNF81, PABIR1, GAREM1, C21orf140, SMAD4, GSK3B, FPGT, ZBED5, ALG6,
USP38, FHIP2A, ZMAT3, SP1, GTF2I, ZSCAN21, RCBTB2, ELMOD2, TBCEL, C6orf89, CCDC39, ZNF671, ZNF304, KIF28P, FAM171B, PPP3CB, FOXJ3, SLC9A6, USP25, SLC30A4, KLHL27, CLOCK, LPGAT1, SLC35F4, UBXN7,
RAB3GAP1, DESI2, BTBD7, ALDH1L2, SIKE1, EXOG, FCHO2, TRAPPC8, IDE, BMI1, PREPL, S100PBP, PTAR1, SLC23A2, TCEA1, CCDC80, SEC24B, PIK3CA, DCAF10, ABHD13, MON2, KLHL20, AFAP1, ZNF24, ZNF649,
RBAK, ATF6, ZKSCAN1, HYCC2, ARHGAP32, ZNF148, ARHGAP21, SSUH2, FBXW11, SCYL2, DPY19L3, FBXO3, NF1, CLDN18, ZNF518A, ZHX1, RP11-113D6.10, RIMKLB, TMEM87A, CDH12P2, SPRED1, ELMO2, ZNF14, ABCD3, DNAJC27,
STK17A, DOP1A, LARS1, FAT4, SOS2, MED13, ARFIP1, FRS2, MIER3, DNAH10OS, CXXC5, ZNF418, ZFP3, WDR35, ATAD1, ZNF398, PSAT1, UHRF2, SLC4A4, SESTD1, NFE2L2, CLCC1, ZNF189, ZNF582, AUTS2,
ATF2, GTF2A1, FSIP1, POLK, ZFHX4, MAPK1, B3GALNT1, CDC42BPA, ZNF566, ZBTB1, CROT, ZPBP2, AHCYL2, RDX, TPP2, FBXO42, RCOR3, ZDHHC21, ADD3, HMG20A, PPP2R5E, IFNAR1, PXK, NPR3, KIDINS220
